Gene list: r9 part of basomedial reticular formation
Species: Mus musculus
Database: Enrichr library Allen Brain Atlas
Set type: genes expressed above or below the brain average in a brain structure
Resource: http://www.brain-map.org/

Up-regulated or higher (301):
Sncg, Myo1f, Kcnj12, Npc1l1, Rnf222, Rpl12, Chodl, Mtf2, Cenpk, Syt8, P2rx3, Cpap, Gpx7, Pdpn, C1qtnf6, Meox1, Zfp628, Samd11, Nipal4, Padi2, Pts, Aifm2, Nfe2l2, Cast, Odad4,
Dhrs13, Mogat1, Eps8l3, Lipi, Adcy7, Tubb1, Brdt, Tex28, Slc16a10, Entrep1, Cct8, Itga11, Hlx, Spaca7, Cd300lg, F11, Pou4f3, Esyt1, Krt32, Med8, Or52l1, Yars1, Olig3, Fbxo17, Tssc4,
Hoxb13, Agpat3, Hmgcs2, Spmap2, Cda, Myom3, Cd46, Ano2, Jkamp, Hscb, Polr2b, Zfp41, Aif1, Tgm5, Mrps2, Tmprss5, Cstb, Olfm4, Etv3, Pex11b, Kcp, Saxo1, Grin3b, Cyp26b1, Tmed5,
Gpn3, Dhrs9, Il20ra, Lcmt2, Sprr1a, Sema5b, Cst11, Tmc4, Pdlim2, Ptprt, Sync, Slc35b2, Pnma5, Tinag, Dpysl4, Lipt2, Rem1, Rcl1, Ermp1, Pdk3, Wnt2b, Slc25a34, Chm, Mr1, Slc22a15,
Gtf3a, Gbe1, Mc3r, DEFB116, C10ORF2, Abca7, Setbp1, Vrtn, Ubqlnl, Tmem114, Dnajb7, Xpnpep2, H1f8, Bach2, Gab1, Plxna3, Sycp3, Marchf10, Ccl17, Ppp2r1b, Gba1, Nfatc2ip, Prodh2, Dennd2c, Calcb,
TP53BP2, Cnih3, Ptpn18, Sec16b, Pla2g6, Ddr1, Wnt8b, Tmem160, Aspn, Fam174a, Sfrp1, Dcn, Lrrc34, Slc25a31, Tcfl5, Gprin2, Cradd, Wfdc5, Msh6, Vsx2, Bpnt2, Anln, Fmn1, Elmod3, Znrd2,
Selenov, Fam124b, Tshb, Usp50, Pkd1l2, Rspo3, Cideb, Dcst1, Lrriq4, Phf20, C3ORF52, Btd, Reg3g, P2rx6, Mcm3, Ankrd55, Itga3, Ndufaf2, Tbx21, Frs3, Lrrc8a, Elf4, ZNF408, Asb2, Or6s1,
Iho1, Krt4, Sec24a, Fgf15, Cd80, Folr2, Ovca2, Atp1b4, Il21, Ly75, Gdf15, Zbtb6, Mki67, Tle6, Slc18a3, Abcc2, Cimap1a, Runx1, Gimap8, Agpat2, Edil3, Myc, Ndufaf1, Pigw, C16ORF62,
Ttbk2, Gemin5, Bpifa3, Rasgrp3, Slc39a9, Fktn, Tmem167, Hax1, Gpsm3, Snx22, Prss42, Mmp27, Sack1h, Cep57, Phldb2, Msn, Kremen2, Fgf13, C6ORF15, Gramd2b, Nodal, Snx6, Layn, Top2a, Il12rb1,
Abtb2, Nrg3, Rpia, Cndp1, Egln3, Rbm3, Armcx5, Spata7, Cenpp, Pask, Ctsw, Apol6, Wdr81, Galnt12, Klhl15, Ikzf1, Ptafr, Zfp786, Baz2b, Spopl, St8sia4, Kcng1, Rtkn2, Stk32a, Slc6a16,
Med31, Fgf20, Zfp503, Fam170a, Zfp341, Rbbp5, Abcb11, Palb2, Ttc34, Trpv1, Unc93a, Dnaja1, Patl2, Adam19, Barx2, Lrrc15, Trip13, Edem1, Traf5, Sema4a, Sack1e, Abhd10, Casp8ap2, Tmf1, H3c8,
Fam170b, Pld5, Traf7, Hars2, Dut, Rgn, Hspb1, Atp2c2, Klf1, C16ORF58, Pde8a, Derl3, Hpx, Fut4, Mtap, Lgals1, Plce1, Mast4, Nlrp2, ZNF251, Sfmbt2, Relb, Ccdc61, Stx17, Alx1,
Taar2

Down-regulated or lower (300):
Adipoq, Adrb1, Aebp2, Agbl5, Agpat1, Agpat5, Ahsa1, Alg3, Alk, Amotl2, Amz2, Ankrd27, Ankrd7, Areg, Armcx1, Armcx6, Asgr2, Asrgl1, Atad3a, Atf7ip, Atp6v0d1, Azi2, B2m, Bbs9, Bcap29,
Bcl7a, Blk, Brox, Brwd3, C11ORF54, C11ORF68, C19ORF70, C1ORF54, C9ORF78, Cavin3, Ccdc158, Ccdc73, Ccdc91, Ccnl2, Cd300e, Cdc23, Cdca2, Cdk5, Cdk5r2, Cenpe, CES3, Chl1, Chpf2, Chrdl1, Chrne,
Chst1, Chst9, Chtf8, Cirbp, Cntrob, Copb1, Coq10b, Cpox, Ctps2, Ctu1, Cybb, CYP2C8, Dcaf1, Dcaf12, Dchs1, Deaf1, Derl1, Dhx8, Dnaaf4, Dnajb8, Dnajc19, Doc2b, Ect2, Ehhadh, Eif2b5,
Eif3m, Ell, Emilin1, Eng, Epha10, Ereg, Erlec1, Exoc3, Ext2, Eya3, FAHD2B, Fam133b, Fam161b, Fam167a, Fam20a, Farp2, Fbxl12, Fbxl20, Fbxo21, Fkbp11, Fkbp4, Flcn, Flot1, Fmo2, Fndc8,
Fzd7, Gamt, Gapvd1, Gata1, Gde1, Gga1, Glb1l2, Glg1, Glyctk, Gnai2, Gpr34, Gpr39, Gpx8, Grik2, Grk4, Gsk3b, Gtpbp6, Hacl1, Harbi1, Hdhd5, Heca, Hnrnpu, Hsd17b12, Hsf5, Iffo2,
Ifrd2, Imp4, Itga4, Kcnk16, Kcnk18, Kcnk4, Kctd13, KIAA1324, Klhdc4, Ky, Large2, Lcn8, Litaf, Lnx2, Lrp1, Lysmd4, Lztfl1, Macroh2a1, Maff, Mapk7, Matn4, Matr3, Mccc2, Mdh2, Megf6,
Mettl25b, Mif4gd, Miip, Mkrn2, Mllt3, Mmp12, Mmp28, Mnd1, Mpv17l2, Mrc1, Mri1, Mrpl14, Mrpl16, Mrps16, Ms4a2, Myo3a, Naa35, Naglu, Nagpa, Narf, Ndufa5, Nhlh2, Niban2, Nono, Nox4,
Npepps, Nup107, Olfml3, Ooep, Osbp2, Osbpl2, Ovgp1, Pank3, Parp6, Pcdh1, Pcdh7, Pdss1, Pdzd2, Pdzd4, Pdzrn4, Phf1, Pik3r2, Plagl1, Plekha4, Plekhb1, Pogk, Pola2, Polm, Ppa2, Prdm16,
Prokr1, Prr11, Prrg1, Prrt4, Psmd14, Psors1c2, Pten, Ptprz1, Pum2, Rac1, Rap1b, Rassf10, Rbm8a, Rcn3, Rdh16, Rdh5, Reg3a, Rgs13, Rhbdd1, Riok2, Rnf135, Rnf5, Rpe, Rpl22, Rrh,
Rrp7a, Rrs1, Sash3, Scyl3, Senp6, Serpinb11, SERPINB4, Serpinf2, Setd3, Sfrp5, Sirt6, Slc27a1, Slc30a2, Slc35f4, Slc37a3, Slc38a11, Slc46a3, Snrnp70, Sorcs3, Sowahd, Sox9, Spag7, Spata1, Spats2, Spon1,
Srrt, Sspn, St6gal1, Stk16, Suz12, Sys1, Tacc3, Taf4, Taf8, Tagap, Tbcb, Tdp1, Tecpr1, Tex13b, Tia1, Tmbim6, Tmc8, Tmem116, Tmem119, Tmem150a, Tmem167b, Tmem214, Tmem222, Togaram2, Trim17,
Trim6, Tsku, Txnl4a, Uaca, Ubl7, Ubtd1, Unc13b, Usp26, Usp32, Usp47, Utp23, Vasp, Vav3, Vps54, Wdr83, Whamm, Wipi1, Wnt3a, Zbtb8b, Zc3h10, Zcchc9, Zfp46, Zfp512, Zkscan14, ZNF7
